Transcription factor: ZNF75D (zinc finger protein 75D)
Species: Homo sapiens
Database: ChEA3 tissue library, liver
Content: genes co-expressed with the factor in samples of this tissue

Co-expressed genes (300):
ZNF44, RAP2C, ZNF224, CCNT2, SMG1P7, RGPD6, LIG4, RBM5, TIA1, MDM2, RPS6KB1, ATG2B, RP11-488L18.4, ZNF558, ZNF449, MIER3, ZNF700, PHF8, NR2C2, LRRC39, ZNF160, MYSM1, PAXBP1, SLC9A7, ZNF761,
DAB1, NKTR, AFDN, OCRL, WDR27, RBM6, KDM6A, GPBP1L1, MTMR4, BCLAF3, AP1G1, HEATR5B, DMTF1, TMEM260, TUT4, ERAP1, DMXL1, PRDM10, CLCN6, SMARCA1, MTTP, EPB41L5, SMAD4, PPP4R3A, OFD1,
B4GALNT2, CLK4, WDR11, FBXO11, PHKA2, FNBP4, ZNF304, TTC14, SLC9A6, TSC1, HERC2P9, TTC17, ADCY10P1, CH17-472G23.4, NBR1, ZNF248, DMD, TMEM41B, TRPM7, BTAF1, DCAF5, MBTD1, DOP1A, ZNF493, MALT1,
TAF1, SOS1, C5, PRPF39, ANAPC4, OGA, CHD6, AGAP6, NRDC, ZMYM3, PDCL3P4, ALG13, TTLL2, ZNF510, FGB, ATOSA, ANKRD6, NPHP3, CCNYL1, RAB17, HSP90B1, CYP4F25P, AL590762.7, GOLGA6L4, SRSF11,
RBM39, DNAJC27, RFPL3S, MIS12, DYRK1A, UBE4A, NCBP3, ZBTB40, YTHDC1, TMEM50B, CROT, ZNF571, PUM2, FAM111A, KRIT1, TENM1, GPBP1, TRIM52, IBTK, AMMECR1L, ZNF225, ZC3H7A, HYOU1, NUDT9, AGAP4,
TARDBP, SEL1L, POLI, ZNF432, AGAP12P, MON2, GABARAPL1, FOXJ3, ZNF550, RELCH, CLCN5, HOOK3, OCLN, EIF2AK3, ZNF211, ASXL1, ZNF141, PTAR1, SNX14, PAN2, PEX1, PIKFYVE, RP11-166B2.1, RFX6, ZNF780B,
ABCD4, MST1, AK4, USPL1, COG3, PCGF3, RCBTB1, CPEB2, DNAJC3, PDIA4, INTS4P1, HSPA5, RSRP1, RADX, STAT2, EDRF1, CPHL1P, ZNF548, ZRANB1, DYNC1LI2, ZNF334, CEP95, CRELD1, LNX2, MAGT1,
SP3, SENP6, DCUN1D4, ZNF614, RGPD8, TSPYL2, PLEKHH1, UBR2, TBC1D3K, GOLGA8B, RNF103, RANP4, CEPT1, ZNF154, AC079781.7, CFAP70, PNISR, MFSD8, AC138028.1, PDPK1, FBXO38, ABCC6P1, NPIPB6, MLEC, LGI4,
TIGD7, N4BP2L2, SRSF4, DDI2, PDE8A, MBNL3, GTF2H2, MOSPD1, ZNF415, ZNF137P, CAPN7, PAIP1P1, PHF10, STT3B, GLDC, CLK1, ATL2, ZNF417, RBM26, LRP6, OS9, HSD17B3, ASRGL1, CNTN4, RP11-6L6.2,
PRSS46P, CXCL17, CCDC39, TBC1D3B, CREBZF, TRIM66, UHRF2, EXD2, CENATAC, RUFY3, RP11-49C9.2, RALGAPB, PDIA6, ZNF841, YTHDC2, DOCK4, OSBPL9, HP1BP3, MYH3, SYTL5, ZNF549, JADE3, SETX, MED23, ZNF615,
SLC1A3, SF3B1, NAT1, HCAR3, MAN2A1, NAV2, NPIPB9, ZNF419, RP11-226E21.4, ZNF10, ZNF799, RP11-114H24.2, TRAPPC8, HERPUD1, ZNF833P, MARCHF6, ZNF254, ZNF518A, FLRT3, PTPRM, DNHD1, PALMD, XXBAC-B562F10.11, PAPOLA, ZNF182,
NAIP, AFF1, MKNK1, GRIP2, CCNL2, PCMTD2, ATF7IP2, MRPS6, AGAP10P, TAB3, ZNF189, AC073464.7, H2AP, SPAG9, RP11-419C5.2, TCF7L2, BRWD1, KPNA1, RNF146, SCAND2P, TNKS2, GOLGA8N, HNRNPH3, ATP2A2, AC226119.4
